Organism: Homo sapiens
Source: Harmonizome dataset DisGeNET Gene-Phenotype Associations
Set type: phenotype
Association: gene-phenotype associations curated from genetic association studies
Measurement: genetic association by data aggregation from genome-wide association and other genetic association studies

Genes (164):
TGFA, TTC21B, TTN, NOTCH2, CDC73, LRP5, ARL13B, KLF11, DYNC2I2, POSTN, MKKS, TMEM231, DLG5, IFT38, PMM2, FLNB, IQCE, PEX10, PKD1, PEX13, FGF2, IFT88, PRKD1, P2RX7, SMYD2,
PRKCSH, PAEP, VHL, AHI1, FLCN, PUF60, CEL, PTEN, GABRD, PIK3CA, ALK, ANKS6, EDN1, TP53, SRCAP, NES, TRRAP, CXCL8, UGCG, TSC2, MTOR, IFT80, LAMA5, BUB1B, PIK3CG,
PIGR, GPC4, SLC12A3, APPL1, NRIP1, SCT, TESC, AGT, PAX4, BBS4, PIGT, SEC61A1, RERE, EPOR, IFT140, PAX2, TSC1, REN, PREP, FH, NEUROD1, FGF7, PDE1A, MINDY4, FABP1,
DICER1, CLPB, PEX6, PIK3CB, CXCL12, PRDM16, HIF1A, HNF1A, MAPKBP1, KCNJ11, GLI3, PDX1, PDSS2, BBS10, CC2D2A, B9D2, USP9X, LRP2, MAPK1, DYNC2I1, TIMP2, TFAP2A, GLIS3, COL4A1, RAD51C,
PIK3CD, IL6, AQP1, INPP5E, INS, HDAC5, EPHB2, RPGRIP1L, TMEM207, CXCL5, GPC3, CEP55, LZTFL1, TMEM67, IQCB1, CEP120, GNA12, TMEM216, EGFR, EPO, AKT1, ABCC8, HSD17B4, ZNF148, MSH3,
IFNG, PKHD1, CYS1, WDR35, KCNAB2, SDCCAG8, AVP, SON, GCK, HNF4A, SELE, SIX2, ANO1, HNF1B, COQ2, FKBP1A, DYNC2H1, IL18, CTNNB1, MFN2, BLK, TFF3, CEP290, NUP133, CXCL1,
TMEM237, KIF3A, PKD2, SETBP1, HSD17B1, SNRPB, SOCS3, RMND1, PTPN22, PEX1, FAN1, DHCR7, ALG8, SKI

Gene list: Renal Cyst
Link: https://www.disgenet.org/browser/0/1/0/C3887499
